Disease: Ehlers-Danlos syndrome, cardiac valvular type
Species: Homo sapiens
Database: GenCC gene-disease validity submissions
Identifier: MONDO:0009159

Genes (1):
- COL1A2 (collagen type I alpha 2 chain): definitive (autosomal recessive, ClinGen) PMID:15077201 PMID:16816023; strong (autosomal recessive, Genomics England PanelApp); supportive (autosomal recessive, Orphanet) PMID:15077201 PMID:16816023; definitive (autosomal recessive, G2P) PMID:15077201
